Organism: Drosophila melanogaster
Source: FlyEnrichr library GO Biological Process GeneRIF
Set type: genes linked to the term through PubMed papers that mention both

Genes (24):
Acn alphaTub84B ana2 aPKC ATP6AP2 Cdk5 cindr Col4a1 Delta Egfr Fbxl4 foxo fra Graf mib1 mira N neur Nlg3 Pgam5 SAK shg Tace Ubqn

Set: post-translational protein modification (GO:0043687)
